Organism: Danio rerio
Source: Gene Ontology annotations
Aspect: cellular component
Evidence codes: ISS sequence or structural similarity

Genes annotated directly (2):
- ppp1r12a: part of, ISS
- wdr82 (WD repeat domain 82): part of, ISS

GO term: PTW/PP1 phosphatase complex
A protein serine/threonine phosphatase complex that contains a catalytic subunit (PPP1CA, PPP1CB or PPP1CC) and the regulatory subunits PPP1R10 (PNUTS), TOX4 and WDR82, and plays a role in the control of chromatin structure and cell cycle progression during the transition from mitosis into interphase.
Identifier: GO:0072357
Parent terms: is a protein phosphatase type 1 complex
